Organism: Pseudomonas aeruginosa PAO1
Source: Gene Ontology annotations
Aspect: biological process
Evidence codes: IEA electronic annotation

Genes annotated directly (1):
- opr86: involved in, IEA

Further genes annotated to more specific terms (14):
- bamD
- omlA
- ostA (organic solvent tolerance protein OstA)
- PA0938 (hypothetical protein)
- PA2543 (hypothetical protein)
- PA3800
- PA3988 (hypothetical protein)
- PA4459 (hypothetical protein)
- PA4460 (hypothetical protein)
- surA (chaperone SurA)
- wbpH (glycosyltransferase WbpH)
- wzx (O-antigen translocase)
- wzy (B-band O-antigen polymerase)
- wzz (O-antigen chain length regulator)

GO term: membrane assembly
The aggregation, arrangement and bonding together of a set of components to form a membrane.
Identifier: GO:0071709
Parent terms: is a cellular component assembly; is a membrane organization; part of membrane biogenesis
Child terms with annotated genes: Gram-negative-bacterium-type cell outer membrane assembly (15)
